Organism: Homo sapiens
Source: Harmonizome
Gene-disease associations curated from genetic association studies

pain, postoperative; postoperative nausea and vomiting: COMT, OPRM1
  disease cluster belonging to disease group neurological (Genetic Association Database)
blau syndrome; uveitis: NOD2
  disease cluster belonging to disease group unknown (Genetic Association Database)
waist circumference traits: GDAP1
  disease cluster belonging to disease group metabolic (Genetic Association Database)
smoking genotoxic effects: CYP1A1, ERCC2, GSTM1, XRCC1, XRCC3
  disease cluster belonging to disease group unknown (Genetic Association Database)
allogeneic hematopoietic cell transplantation: HMGB1
  disease cluster belonging to disease group unknown (Genetic Association Database)
allograft outcome: IFNG, IL10, IL6, TGFB1, TNF
  disease cluster belonging to disease group immune (Genetic Association Database)
coal workers' pneumoconiosis (cwp): TNF
  disease cluster belonging to disease group other (Genetic Association Database)
triacylglycerol: APOC3
glucuronidation: UGT1A6, UGT1A9
cryptorchidism; hypospadias: AR, ATF3, ESR1, ESR2, SRD5A2
  disease cluster belonging to disease group developmental (Genetic Association Database)
nausea; vomiting: HTR3B, HTR3C
  disease cluster belonging to disease group other (Genetic Association Database)
intragenic polymorphic markers: PAH
  disease cluster belonging to disease group other (Genetic Association Database)
triglyceride: APOC3
blind vision; blindness: ATOH7
  disease cluster belonging to disease group unknown (Genetic Association Database)
aging traits: CCDC60, GALNT13, GNG4, KCNAB1, KLHL25
  disease cluster belonging to disease group aging (Genetic Association Database)
squamous cell carcinoma of the head and neck: CCND1, CDKN1A, TP73
  A squamous cell carcinoma that arises from any of the following anatomic sites: lip and oral cavity, nasal cavity, paranasal sinuses, pharynx, larynx, and salivary glands.. A carcinoma of any tissue within the head and neck region. (Experimental Factor Ontology, EFO_0000181)
risperidone: ATF7IP2, CNTNAP5, MEIS2, TRPM1
  A member of the class of pyridopyrimidines that is 2-methyl-6,7,8,9-tetrahydropyrido[1,2-a]pyrimidin-4-one carrying an additional 2-[4-(6-fluoro-1,2-benzoxazol-3-yl)piperidin-1-yl]ethyl group at position 2. (Chemical Entities of Biological Interest Ontology, CHEBI_8871)
aneuploidy; turner syndrome: MTHFR
  disease cluster belonging to disease group unknown (Genetic Association Database)
xeroderma pigmentosum and trichothiodystrophy: ERCC2
  disease cluster belonging to disease group other (Genetic Association Database)
extranodal disease: FAS
  disease cluster belonging to disease group other (Genetic Association Database)
lasoprazole pharmacokinetics: CYP2C19
  disease cluster belonging to disease group pharmacogenomic (Genetic Association Database)
bacterial vaginosis; vaginosis, bacterial: IL1B, IL1RN, TNF
  disease cluster belonging to disease group infection (Genetic Association Database)
prediabetes syndrome; prediabetic state: PPARG
  disease cluster belonging to disease group unknown (Genetic Association Database)
apoai: APOA1, APOC3
lipodystrophy: TNF
diabetes, neurological manifestations: SOD2, SOD3, TLR4
  disease cluster belonging to disease group metabolic (Genetic Association Database)
alopecia;: AR, EDA2R
  A hypotrichosis that is characterized by a loss of hair from the head or body. (Human Disease Ontology, DOID_987)
glimepiride pharmacokinetics: CYP2C9
  disease cluster belonging to disease group pharmacogenomic (Genetic Association Database)
microangiopathy, diabetic: SERPINF1
  disease cluster belonging to disease group other (Genetic Association Database)
reflux esophagitis: CYP2C19

Collection: GAD Gene-Disease Associations
